Transcription factor: AT1G19040
Species: Arabidopsis thaliana
Database: AGRIS AtRegNet

DAP-seq targets, PMID 27203113 (948):
SRD2, AGL103, AT4G12160, AT4G08740, AT5G02385, PRA1.F1, AT1G27260, AT3G24230, SPPL5, AT1G23037, AT1G36880, AT5G26150, GUS1, AT3G60960, AT3G23770, AT3G46890, ABCG29, AT3G05602, AT3G31950, AT5G25440, SK42, AT5G52480, AT5G08010, RR20, AT2G43860,
AT2G10710, AT5G11070, CPK14, AT3G45935, AT1G07190, YUC7, AT5G03668, AT5G09770, MKK10, CYP86C1, AT2G45840, COBL10, UFO, AT1G38430, AT5G60520, AT2G42350, AT1G65385, AT3G55720, AT4G06565, AT4G01230, MAP18, AT1G26730, AT3G46901, AT3G51325, NSH3,
YUC5, AT5G47530, LOX5, AT3G61111, AT4G24140, AT3G15330, HDG7, AT1G54600, NAC023, AT5G24940, AT1G50450, ILL5, CHX11, PAP7, SBT4.12, AT5G29029, AT2G16810, AT3G58240, AT4G17470, CDKC;1, AT2G08986, AT4G12735, AT3G42890, AT5G55150, AT3G33121,
AT1G27050, AT4G06700, AT1G13200, MSL5, AT5G06520, LUL2, AT3G21330, AT3G06390, AT2G05420, AT2G10617, AT5G41800, AT1G26410, AT3G42798, AT2G06980, AT1G60240, AT4G11730, GATB, SIG4, AT4G09100, AT3G50295, AT4G06654, AT3G02480, AT1G33813, AAP4, AT1G22570,
AT3G28918, AT1G19160, AT4G29450, OFP2, MIR406, SULTR2;1, AT1G11070, AT3G28420, AT3G59440, CYP86C2, BBX12, AT4G38860, GLR2.3, PTEN1, ZIP9, AT2G04063, PUM13, AT3G41979, FRO5, AT1G20795, AT4G11300, TBL19, AT2G03565, AT1G66210, AT4G19460,
AT5G25430, NHL25, AT1G01390, AT3G05470, AT2G19870, AT4G29030, RR17, AT1G03660, AT1G36110, LCR66, AT1G33925, PAP85, CDR1, AT1G44160, SWEET7, AT5G61750, scpl46, ABCC12, AT3G16180, Cand8, AT2G25380, AT4G00600, MYB107, AT3G42386, AT5G23970,
AT1G21200, ACS5, AT1G60520, AT3G13229, AT1G36927, FH3, CYP71B32, AT2G04050, AT3G07250, CAX4, AT5G39540, AT2G18190, WAVH1, PP2-B15, SBP3, AT2G23400, AT3G47660, AT1G79620, AT5G39230, AT3G14520, AT1G11160, WNK9, UBP18, AT1G49110, CBL2,
AT4G01150, AT4G23030, AT1G63170, AT3G18900, XIP1, CMPG1, AT1G75230, ROPGEF4, AT1G24212, AT3G50376, AT5G39460, SK21, PUM10, AT5G06470, GLR2.9, CIPK23, AT1G63530, MYB61, AT2G34610, SULTR1;3, ASA1, AT5G36210, AT1G54035, MYB64, AT3G16600,
AT3G22723, RPL24A, PRK3, MEE55, AT2G17050, AT1G52660, AT1G70120, AT5G14990, AT1G44080, AKN2, AT3G42800, AGP41, AT1G07050, PRK5, AT1G43630, CYCP4;1, ANAC026, AT1G12230, AT1G28030, AT3G45480, RLP43, MTPA1, AT3G24460, HB25, AR781,
AT4G22900, AT3G01750, NAC064, ABCG39, CYP71B9, AT2G16310, SNX1, AT2G29220, AT3G30280, PDK1, OPT8, AT3G59340, AT3G28600, AT3G23190, AT1G28650, TTA1, AT1G26200, AT3G12710, AT1G04890, AT2G38500, AT5G43420, PKS1, AT2G29360, AT1G68780, RTL1,
NET1C, AT5G46490, AT1G33250, AT1G77730, SAY1, AT2G12320, AT5G10210, AT5G34864, AT1G72760, AT5G38005, AT4G09965, AT1G66930, AT5G33370, NAC010, AGL82, AT4G12930, GGP1, MIR156h, CYP94B2, AT3G43760, AT4G09090, AT4G10820, MAN7, RTFL15, SYP31,
AT1G61610, TLP-3, OFP17, AT2G24255, BAG2, AT4G30030, ROPGEF9, AT5G27870, ALPHA DOX2, AT4G08053, AT5G29090, AT1G69572, AT5G28190, AT4G17780, AT3G59070, GLIP6, ABCG16, ARD3, AT3G45965, CWINV5, DLAH, AT1G33930, AT4G20160, AT1G53625, AT3G56350,
AT5G44360, AT2G47010, AT5G01250, AT3G28560, 4CL5, AT4G03370, CAF1a, AT5G60080, RPS17, B120, PMAT2, AT4G15061, AT5G22180, AT3G05770, AT1G06923, RLP55, AT1G33840, AT2G15760, AT5G42645, MGP4, AT1G30710, PMT1, AT3G10912, ATAF1, MYB29,
AT2G29250, AT1G52560, PAO1, AT2G24370, EGL3, AT5G37490, AT3G06640, cwINV6, AT1G66820, AT5G28620, AT3G53040, CNGC13, AT3G06070, AT4G31690, ABCA8, APS2, AT2G12475, AT4G24100, AT5G34841, CYP81D4, AT3G42570, AT3G28321, AT5G40590, AT5G28865, MIPS1,
AT2G11778, SUP, CHX14, AT4G04972, AT5G32900, AT5G39863, ABCA3, AT1G50280, AT2G16730, DML2, AT3G04200, LCR17, SIS3, AT3G28770, AT3G60510, AT4G23364, AT2G43120, AT2G03200, CHX10, scpl33, MYB86, AT2G34080, PIFI, MET1, AT4G14370,
AT1G35790, ZF2, AT2G06908, PRN, AT5G02170, AT4G06526, AT3G21120, EXL7, AT5G05880, TRXF2, AT4G04423, CRK18, AT2G28085, AT1G30845, GORK, AT4G09870, AT2G07687, ETR2, UGT71C2, CA2, BCAT7, IREG2, MYB72, AT1G04910, AT1G21330,
AT1G25530, TT12, AT1G67270, PMT6, AT1G30660, PIT1, GLN1.3, AT4G29440, bZIP43, CRK32, AT4G06510, KOR2, AT4G20860, ABCG9, RBCS1A, AT5G37320, YLS2, AT1G69160, AT1G02630, CYP707A4, AT1G72430, AT2G07704, AT2G19890, AGO7, AT4G15740,
CRK36, AT4G08596, AT4G05494, AT3G07820, PYD4, AT3G43710, AT5G34854, AT1G06340, MYB119, AT2G01008, AT3G14970, AT5G05910, AT3G58260, NAC045, AT1G29715, G18F, BIM2, AT3G58920, CSLG2, MAPKKK17, AT3G16851, AT5G32925, AT5G28050, AT4G07780, AT5G37330,
ATXR6, U6-29, AT2G37370, AT5G39000, AT1G62310, PHB4, TRE1, AT1G35350, AT2G40250, AT4G16790, AMT1;4, NAC007, AT5G28927, NAC086, GEX1, AT5G27230, AT2G29620, AT5G58840, AT1G52780, AtIPCS1, AT1G65750, AT4G01000, AT5G37140, AT4G01960, SRO3,
ALDH3F1, BAT1, AT5G41780, MAKR4, AT3G16555, MCA2, AT5G16720, AT1G20740, CCD7, AT3G15700, AT1G29480, AT5G54480, AT5G34868, AT3G56520, AT4G28140, AT5G56460, AT5G28776, RLP19, OCT6, AT4G32510, PLP4, AT3G22730, AGT, AT4G06557, AT1G11940,
AT5G51360, AT5G64790, TPR12, PP2C5, AT4G24780, TBL43, ARV2, AT1G67900, AT2G40350, AT5G47150, VSR2, AT1G63600, AT1G31300, AT1G78990, AT1G69080, AT3G46050, ATCHX13, AT5G29210, AT5G14020, AT3G26470, GSO1, WAG2, SHT, AT1G74870, AT2G43890,
AT1G03050, AT4G21700, AT5G28470, LPP4, AT3G55810, AT5G26114, AT2G07811, AT5G02140, AT3G10820, AT5G52890, ZFP4, TIP1;3, AT2G37950, PA2, AT4G18450, ACX1, FAF1, ANAC087, AT3G50290, AT3G11405, ABCG17, AMY2, AT4G06548, AT3G18870, MBD7,
CRR28, AT1G66780, PUP19, AT3G33163, AT1G29010, AT5G36296, RLK, AT1G60750, AT2G30310, MSL3, AT5G34839, AT2G34020, AT1G17960, AT2G06950, AT2G13116, ABCB2, AT3G56600, AT5G65660, HA6, AT3G07310, ARI16, AT4G11570, PHT1;7, AT1G62170, STP6,
AT3G13590, AT4G04690, AT4G07932, AT3G43930, AT5G26080, AT1G64290, AT3G13900, AGF1, AT1G36220, AT2G30090, CYP71B5, AT3G53840, AT3G11280, AT3G46260, AT2G34380, AT3G02590, AT4G13680, AT2G29820, AT4G15390, ARI6, AT1G34500, AT4G34380, AT1G80540, chx28, AT1G41760,
CHX25, WPP3, AT4G20080, AT2G28490, AT5G16500, TMN6, NCBP, MLP168, PIF7, PIN6, AT4G19740, AT4G14650, AT5G03750, XBAT35, AT1G12855, AT2G31410, AT4G05370, PUM9, LCR11, MYB98, AT4G02950, AT2G20030, AT3G48220, AT5G13210, FYPP1,
AT3G28040, AT3G45790, AT5G12300, AT2G16010, AT1G20800, AT5G17580, AT1G69680, AT3G45510, AT1G18191, AT4G19980, PDF2, AT1G14270, ACS9, AT3G33058, AT5G29560, AT5G25260, ATPC1, AT1G34060, AT1G64295, AT5G15140, AT1G29650, AT1G35330, AT2G15815, RWP1, AT3G42886,
AT3G53550, AT5G05280, CRF6, NAC047, AT4G04404, AT2G28270, DOF6, AT2G30942, CNGC19, AT2G43960, GH9B11, ARD4, AT2G35945, AT1G67000, UGT73B3, AT4G29700, AT2G35382, AT4G20790, AT5G54010, AT5G61560, AT1G45545, AT3G15040, AT5G28931, AT5G49350, ACS11,
NHX6, LBD38, AT1G07520, AT4G39670, AT5G05282, MYB19, KCO2, AT5G43390, AT2G29040, AT1G63220, MSRB5, AT1G14686, AT4G12617, AT5G22310, AT1G16905, AT2G30560, AT5G38700, AT4G23510, GH3.3, AT1G20790, AT1G43600, AT1G40470, AT5G46200, AT2G34000, AT4G19633,
AT2G17590, scpl10, DREB2B, AT1G24430, AT1G68620, AT3G33193, AT5G53635, ORP2B, AT3G03510, AT2G02400, AT5G54210, MYB112, SRF5, AT3G63360, AT5G63690, AT4G24480, RGE1, AT3G33055, AT2G20720, AT4G12065, AT1G57580, WRKY10, AT3G33130, VND1, PSAG,
AT2G35585, KCS19, AT2G44230, AT1G29025, AT4G11610, AT2G36690, AT4G28890, NAC057, AT1G17010, AT4G34480, AT2G10440, CYP83A1, AT5G28310, AT3G21755, AT4G13840, AT2G25390, AT1G73850, BAM5, AT1G29720, AT5G67090, AT5G62970, BGL2, ORP1A, AT3G27150, ACYB-2,
CYP78A10, CHX12, AT3G33154, AT4G36420, AT1G47885, AT3G47330, PAP28, AT4G05260, AT4G36170, AT3G42047, CNGC16, AT1G12870, AT4G14368, AT1G77500, NUC, AT1G21528, AT4G06658, AT4G19370, AT5G45240, AT3G18950, CRK13, AT5G31821, AT2G28090, AT1G03620, GATL10,
IDD5, BRL2, AT3G24780, AT2G36650, AT5G29060, APX3, PRK6, HSP23.6-MITO, AT1G31720, AT2G18193, AT1G49470, WRKY9, UGT74F2, AT1G62320, AT5G58750, AT3G41761, sks12, AT4G07460, AT3G53490, AT2G13469, AT2G17160, AT5G56570, MAC5C, AT3G03870, AT2G29790,
AT5G46530, FBA2, PPa5, AT5G56830, AT4G06479, AT4G02870, AT2G19210, PLDP2, AT1G62160, AT4G11810, AT1G56710, AT5G37220, emb2731, BOA, AT5G60710, AT1G19560, AT4G22485, NRT1.6, AT5G42120, AT1G67856, AT3G49070, ABCG42, AT1G62120, ABCB9, AT4G31620,
MAP2B, AT3G26820, RBK1, AT3G04150, AT1G59453, AT3G12850, AT1G49015, AT5G66260, AT1G49450, AT5G51260, AT4G10370, GNA1, AT1G33700, AT4G29690, AT3G56080, AT1G80150, OCT5, EXPA14, AT3G05746, AT3G19595, RK2, PES2, AT4G22940, GSO2, AT2G17060,
AT3G59260, UPL4, AT3G45460, TPS21, AT5G66670, RRP41, AT4G24160, AT4G31680, CYP76G1, PGSIP4, PUM20, AT5G38710, AT2G01023, FAF2, AT1G23840, AT3G45810, AT2G29930, AT5G03580, UGT73C6, AT1G78940, PEX5, PIRL2, MYB83, MEB2, AT5G52901,
BGLU47, GT13, NAC036, CYP78A5, AT5G47950, AT5G45990, GA2OX2, AT5G38130, GLN1;4, AT5G45475, AT4G24015, AT3G11773, ZF14, AT1G21990, ROPGEF13, SRP2, HSBP, AT4G15450, CPK25, GPX6, MRH6, AT3G10910, MLO6, AT3G44757, BGAL10,
AT1G20320, AT3G50300, AT1G57565, AT5G28690, AT1G16760, PTAC16, AT5G29562, AT4G32785, ADR1-L2, MSS3, SULTR1;2, AT5G41250, Nek7, AT2G46190, AT1G72620, ABCB7, CRK37, CYP71B38, AT1G11690, KNAT4, AT1G51440, AT2G19410, AT4G04170, AT1G59860, AT1G29475,
BCS1, AT1G51000, AT5G34870, AGL23, AP4.3A, AT2G43700, PUM14, MC8, AT4G00236, AT1G12244, AT2G07213, CRL, AT1G05700, AT2G07700, AT5G48710, ESM1, AT2G39850, AT4G31615, AT1G20520, A/N-InvD, AT1G30050, GLR2.8, HT1
